Organism: Candida albicans SC5314
Source: Candida Genome Database phenotype annotations

Genes whose perturbation gives this phenotype (3):
- FPK1: null, homozygous diploid, classical genetics, hyperresistant to a sphingolipid inhibitor PMID:37561787
- LEM3 (Lem3p): null, homozygous diploid, classical genetics PMID:41914745
- RTA2 (phospholipid-translocating ATPase): null, homozygous diploid, classical genetics, myriocin decreases sphingolipid long chain base accumulation in wild type PMID:19002381

Phenotype: resistance to chemicals: increased (myriocin)
Parent terms: is a resistance to chemicals: increased
